VGLL2 (Homo sapiens): relations recorded in curated interaction databases

VGLL2 interacts with MEF2C (HPRD) [PMID 12376544]; RNF4 (BioGRID) [PMID 29180619]; TEAD1 (HPRD) [PMID 12376544]; TEAD3 (IntAct/BioGRID) [PMID 25416956].